Organism: Homo sapiens
Source: Harmonizome dataset CCLE Cell Line Gene CNV Profiles
Set type: cell line
Association: gene-cell line associations by copy number variation of gene across cell lines
Measurement: copy number variation by microarray

High copy number (9):
TINAGL1, DHX35, TCAF1, TXNDC11, LOC154761, ZC3H7A, GOLGA8S, CES1, CFAP47

Low copy number (1977):
ADA2, PRR5-ARHGAP8, SULT4A1, CDC42BPA, KIF13B, PRR5, ANKRD40, TAF5L, ABCB10, RNF187, URB2, DUSP5P1, ACTA1, NUP133, SPHAR, RAB4A, PGBD5, CCSAP, CAPN9, C1orf198, FBXO28, MIR4742, WDR26, CNIH4, MIR320B2,
DEGS1, LBR, STUM, ACBD3, SRP9, LIN9, MIXL1, LEFTY1, PYCR2, SDE2, LEFTY2, MIR4740, MIR3186, TMEM105, LINC00482, FAAP100, TSPAN10, PDE6G, OXLD1, CCDC137, NPLOC4, CHMP6, BAIAP2-DT, EIF4A3, CBX4,
LOC100294362, CCDC40, GAA, MIR636, JMJD6, METTL23, SRSF2, ST6GALNAC1, ST6GALNAC2, RHBDF2, BAHCC1, SNORD1A, SNORD1B, SNORD1C, SNHG16, FDXR, CDR2L, HID1, GRIN2C, OTOP2, USH1G, NAT9, MIR3615, NHERF1, CD300LF,
NUP85, GGA3, MRPS7, LOC100287042, MIF4GD, SUMO2, ATP5PD, MRPL58, NT5C, ARMC7, KCTD2, SLC16A5, SLC25A19, TSEN54, CASKIN2, TMEM94, MIR3678, LLGL2, WFIKKN2, TOB1-AS1, TOB1, LUC7L3, TBC1D22A, GLO1, RPL13,
UTP18, JMJD4, ZNF847P, LOC100130093, SNAP47, BROX, FAM177B, MIA3, AIDA, CCDC185, HHIPL2, TAF1A, MRPL27, DLX3, ACSF2, RSAD1, CHAD, EME1, LRRC59, TMEM92, PDK2, CACNA1G-AS1, EPN3, MYCBPAP, DLX4,
SAMD14, SPATA20, SGCA, H1-9P, PPP1R9B, COL1A1, WNT9A, MIR5008, GJC2, IBA57, GUK1, C1orf35, MIR3620, MRPL55, WNT3A, ARF1, ENOSF1, TRIM17, H2BC26, H2AC25, H3-4, MIR4666A, MIR4671, COA6, TTC13,
EXOC8, MIR1182, FAM89A, SNRPD2P2, ARV1, SPRTN, GNPAT, LOC149373, TRIM67, FSAF1, NDUFAF8, TEPSIN, NVL, CAPN8, APOH, CACNG1, CACNG5, SNORD104, SNORA50C, NOL11, SNORA38B, SGSH, C17orf58, KPNA2, MIR4739,
ENPP7, CARD14, CBX8, ITPKB, PSEN2, CD300LB, H3-3A, MIR338, MIR1250, MIR657, MIR3065, DUSP10, FBF1, LRRC37A3, MILR1, GNA13, AMZ2P1, PECAM1, MIR5047, DDX5, MIR3064, POLG2, PLEKHM1P1, ARHGAP27P1, GPRC5C,
CD300A, GPR142, BTBD17, DNAI2, TRIM47, ARL16, TRIM65, MRPL38, FSCN2, ACTG1, ENDOV, MIR4730, HOXB-AS3, HOXB1, HOXB6, HOXB7, MIR10A, HOXB2, HOXB3, HOXB4, HOXB5, HOXB8, SPHK1, AANAT, EVPL,
ZACN, CDK3, PRPSAP1, GALR2, UBALD2, FOXJ1, RNF157-AS1, FAM117A, SLC35B1, TAC4, FLJ45513, KAT7, CEP95, PRCD, CYGB, KCNH6, ACE, DCAF7, TACO1, FTSJ3, PSMC5, TCAM1P, LOC729683, MAP3K3, LIMD2,
STRADA, GH1, SMARCD2, PRR29, ICAM2, OTOP3, FADS6, SLC38A12, RAB37, CD300LD-AS1, CD300LD, MRC2, CSHL1, TUSC3, JPT1, UNC13D, H3-3B, HOXB13, PRAC2, PRAC1, MIR3185, MIR196A1, HOXB9, ERLN, IRF2BP2,
SMIM5, RECQL5, SPAG9, NME1-NME2, NME1, NME2, SNRPD1, TRIM11, ESCO1, PRSS38, MIR634, COG2, MIR4753, ABR, RBM34, LINC01132, XYLT2, LOC284080, ABCC3, TMPO-AS1, LOC643770, AGT, IKBIP, LINC01354, TSNAX,
LINC00582, SNORA53, CBX2, FAM167A, CEP131, PSMD12, CACNG4, PRKAR1A, SLC26A11, ENGASE, MIR635, WIPI1, BPTF, COQ8A, PHB1, RNF213, RGS9, CDK17, MGC16275, RPL38, ACOX1, TEN1, KIF19, MIR4737, CNIH3,
HEATR6, PPP1R27, GCGR, P4HB, MCRIP1, SLC25A10, NPTX1, MRPL12, HGS, MAFG, ALYREF, SIRT7, ARHGDIA, PYCR1, MAFG-AS1, PCYT2, NPB, ANAPC11, MYADML2, NOTUM, TBX2, NACA2, TBX4, LINC02875, CBX1,
MIR1203, SNX11, NFE2L1, UBE2O, TEN1-CDK3, MXRA7, RNF157, NXPH3, SMURF2, CYB561, CCDC47, SCN4A, CD79B, MARCHF10, DHX40, CALCOCO2, GIP, ATP5MC1, SNF8, UBE2Z, TBC1D3P2, EFCAB3, METTL2A, TLK2, MTG1,
CHCT1, APPBP2, MIR320C1, TMEM100, PCTP, WBP2, MIR4738, UNK, SAP30BP, GRB2, MIR4524B, MIR4524A, ABCA9, ABCA6, ABCA10, ABCA8, INTS2, MBTD1, MIR1-2, MIR133A1, DGCR6, B3GALNT2, GGPS1, TBCE, ARID4B,
MIR1537, HELZ, SCARNA16, SNHG20, ITGA3, TMPO, DISC2, SLC25A3, CAPN2, TP53BP2, PVALEF, LOC440461, AMZ2, CA4, LINC00674, SCARNA20, WFDC21P, USP32, LOC653653, LOC400620, PHOSPHO1, FLJ40194, PARP1, NGFR, AXIN2,
FLJ45079, LGALS3BP, TIMP2, CANT1, SYNGR2, USP36, CEP295NL, TK1, AFMID, IL40, C1QTNF1-AS1, C1QTNF1, SOCS3, BIRC5, TMEM235, TMC6, TMC8, TNRC6C, RNFT1, RPS6KB1, PNPO, PRR15L, MIR152, COPZ2, CDK5RAP3,
ASPSCR1, STRA13, ALOX15, EXOC7, SRP68, QRICH2, MIB1, ERN1, GDPD1, SMG8, MIR4729, PPM1E, SEPTIN4, IGF2BP1, MTMR4, ABCA5, ABI3, GNGT2, TTLL6, COG1, SSTR2, VCF1, CPSF4L, MED13, GREB1L,
MAP1LC3C, EXO1, CHML, OPN3, KMO, NOG, TLR5, GALK1, LINC00184, LGALS8-AS1, HEATR1, ERO1B, MRPL45P2, MYL4, MTVR2, MIR3614, COIL, SCPEP1, WDR7, LINC00502, SKA2, MIR454, MIR301A, PRR11, NID1,
GNG4, LYST, MAP3K21, CACNA1G, ZNF678, GNG5, RPF1, UOX, MIR4427, KCNK1, MAP10, KIF2B, CD300E, RAD51C, MAP2K6, RPS7P5, MIR4316, CDC42EP4, ENAH, TRIM25, LOC100507351, RNF126P1, AKAP1, TBC1D3P1-DHX40P1, TUBD1,
NEDD1, SP2, KCNJ2-AS1, SOX9, TTYH2, MTNAP1, SLC38A10, DCXR, GPS1, DUS1L, RAC3, LRRC45, EDARADD, SP6, TBKBP1, NPEPPS, KPNB1, SCRN2, LRRC46, MRPL10, TBX21, TEX19, UTS2R, CD7, RPS4Y2,
MFSD11, ABHD3, DDX42, TANC2, MMD, HLF, B4GALNT2, LINC01139, WNT3, RPRML, MIR5089, WNT9B, GOSR2, FH, LINC02089, MYO5B, PPM1D, PCNX1, ITGB4, LGALS8, MYO15B, CDC27, DGKE, C17orf67, ZNHIT6,
ODF2L, CLCA1, KCNJ16, SH3GLB1, LINC00511, MIR4423, SSX2IP, SAMD13, DNASE2B, MCOLN3, TARBP1, ROCK1, GREM2, LINC01364, LMO4, CHKB, LINC01140, SLC16A6, ERICH1, STXBP4, COX11, DNAH14, SECTM1, EPHX1, SLC16A3,
CSNK1D, KCNJ2, EFCAB13, TMEM63A, RFNG, FASN, CSH2, SPOP, TTLL7, GUCD1, SNRPD3, ITGB3, YPEL2, GH2, TEX14, HSF5, MTR, MAP3K14, SPATA32, MAP3K14-AS1, FMNL1, ARHGAP27, HEXIM1, HEXIM2, C1QL1,
HIGD1B, OBSCN, GJC1, ADAM11, CCN1, DDX11L10, CLCA3P, POM121L9P, LOC646626, BCL10, C1orf52, TRIM37, MCOLN2, NTPCR, SUPT4H1, TSPOAP1-AS1, MIR142, MIR4736, C1orf146, BTBD8, EPHX4, RNU5D-1, RNU5E-1, TOM1L1, GFAP,
DNAAF19, PGS1, KIF18B, CYTH1, EFTUD2, OR4D1, MSX2P1, OR4D2, MLST8, MIR4717, MIR3677, MIR940, BRICD5, RNPS1, DNASE1L2, E4F1, ECI1, PGP, SNORD60, MIR3180-5, RAB26, MIR4516, SNORA64, SNHG9, SNORA10,
SNORA78, RPS2, ZNF598, MSRB1, NPW, SYNGR3, RPL3L, NDUFB10, RNF151, ADGRL4, ANKFN1, CUEDC1, FAHD1, MEIOB, GATA6, MIR3177, MRPS23, OGFOD3, LRRC8C-DT, LRRC8B, LRRC8C, ZNF326, GEMIN8P4, LOC652276, FLJ42627,
POM121L10P, SELENOF, TOP1P2, BCRP3, PIWIL3, GGT1, LRRC75B, LHFPL7, CRYBB3, ADORA2A, BRIP1, DYNLL2, VEZF1, SRSF1, ZP4, GBP1P1, LINC02210, ARF2P, TOP3B, SOST, DUSP3, CFAP97D1, DHX8, ETV4, RPAP2,
ACBD4, CD300LG, FNBP1L, MPP3, LINC00469, GFI1, BMS1P20, SIPA1L2, LOC100128531, SNORD21, RPL5, SNORA66, PPY, MPP2, CLCA2, FAM215A, TMEM101, NAGS, PPM1F, SUSD2, NOS2, GGT5, FOXN1, SPAG5-AS1, SPAG5,
RSKR, PIGS, UNC119, ALDOC, SYDE2, SLC13A2, ERVK13-1, PPY2P, PYY2, LYRM9, PRKACB, SUSD4, CTBS, ITGA2B, HS3ST6, ADGRL2, RNF43, LOC100130331, HSP90B3P, CDC7, LINC00254, ARSG, ZNF652, LPO, KCTD5,
MIR3178, NTN3, ATP6V0C, AMDHD2, TEDC2, CEMP1, TBC1D24, ABCA17P, CCNF, ABCA3, EPX, MKS1, PDPK1, TRAF7, CASKIN1, PKD1, MIR1225, NHERF2, NTHL1, GFER, TBL3, NOXO1, LGALS9, OSBPL7, IGFALS,
SPSB3, NUBP2, HAGH, JPT2, NMNAT2, HS2ST1, GALNT2, SGSM1, FOXK2, GBP7, GTF2B, DR1, NUDT4B, LOC100131564, HIC2, MEIOC, CCDC43, MIR3123, TMED5, CCDC18, CLDN5, LINC00895, MEOX1, GLMN, MIR2117,
ARL4D, NMT1, DCAKD, UNKL, TSR3, CCDC154, GNPTG, UQCC4, HFM1, MIR21, DIPK1A, YPEL1, STH, PGAP3, TCAP, PNMT, STARD3, PPP1R1B, NEUROD2, MIEN1, MIR4728, DBF4B, HDAC5, G6PC3, UBTF,
PYY, LSM12, TMUB2, ATXN7L3, HROB, ASB16-AS1, ASB16, VPREB1, FBXW4P1, TRAF4, SNORD4B, NEK8, TLCD1, SNORD42A, SEBOX, MIR4723, SLC46A1, VTN, VMA12, SARM1, TNFAIP1, TMEM97, IFT20, KRT18P55, NLK,
LPAR3, LINC01555, DNAI3, BAIAP3, SOX8, GRN, SLC25A39, RUNDC3A, FAM171A2, LMF1, FBXL16, CCDC78, CIAO3, METRN, HAGHL, ANTKMT, POLDIP2, MPO, TSPOAP1, C1QTNF8, BAIAP2, SRRM2-AS1, PRSS27, SSTR5-AS1, SSTR5,
TSC2, MIR301B, MIR130B, P2RX6, LRRC74BNL, P2RX6P, SLC7A4, FZD2, SERPIND1, NRG1, BARHL2, CDK12, GBP5, FN3K, FN3KRP, NARF, RAB40B, UPB1, MIR4522, WSB1, GBP2, GBP1, RBMXL1, PKN2, CSH1,
POM121L4P, GBP6, GPATCH8, UFD1, SRRD, HPS4, TFIP11, ASPHD2, MTF2, PLEKHM1, LOC644172, CLCN7, WDR64, TMEM204, GP1BB, SEPTIN5, SEPT5-GP1BB, TMEM191C, MAPT-IT1, GRB7, CRKL, ZPBP2, GSDMB, KYAT3, SLC4A1,
KLHL22, DGCR6L, MIR1286, RTN4R, CES5AP1, ZDHHC8BP, EVI5, BLTP2, SDF2, SNORD4A, SNORD42B, RPL23A, PROCA1, SUPT6H, RAB34, MIR4732, ERAL1, MIR451B, MIR451A, MIR144, CFAP46, NBR1, CCDC200, TMEM106A, CHRM3,
DDAH1, UBE2I, KIAA1671, PRR25, GNG13, WDR24, BRDT, EME2, MRPS34, NME3, WFIKKN1, METTL26, MCRIP2, PRSS21, PRSS33, SRRM2, PRSS22, PRSS41, FLYWCH2, ELOB, ZG16B, PRSS30P, EGLN1, ZNF644, LRRC74B,
AIFM3, CTAGE1, SNAP29, ZNF750, CYBC1, HEXD, KANSL1-AS1, GBP4, DNAJA3, CACNB1, RPL19, STAC2, ARL5C, MED1, WDR45B, CHCHD10, C22orf15, MMP11, VPREB3, ZNF70, DRICH1, TMEM191A, MIR548J, C22orf39, MRPL40,
CRYBA4, CRYBB1, KRT38, LOC100505782, KRTAP17-1, KRTAP16-1, KRT31, KRT34, KRT37, VASN, HMOX2, CRAMP1, TBX1, IKZF3, ORMDL3, SLC2A11, MIF, MIF-AS1, ZNF74, NBR2, CLCA4, DERL3, APOBEC3C, RSPH14, GNAZ,
PHF12, DHRS13, FLOT2, G6PC1, AARSD1, RND2, PTGES3L-AARSD1, VAT1, RPL27, IFI35, PTGES3L, SEC14L1, SLC35F3, TPSB2, TPSAB1, RHOU, CEP112, TEX2, TSSK2, ESS2, FBXO47, LRRC37A11P, MGAT5B, SDK2, RHBDL1,
PAQR4, LOC100128770, MMP25, PKMYT1, BICDL2, KREMEN2, FLYWCH1, GREP1, THOC6, TNFRSF12A, HCFC1R1, ZSCAN10, CLDN9, CLDN6, GJD3, IGFBP4, TBC1D3P5, KRTAP4-9, KRTAP4-1, KRTAP4-3, KRTAP4-2, KRTAP4-5, KRTAP4-4, KRTAP4-6, KRT10-AS1,
KRT39, KRT12, KRT23, KRT20, KRT10, KRT28, KRT26, KRT25, KRT27, KRTAP3-1, KRT222, SMARCE1, KRTAP3-2, KRTAP3-3, KRT40, KRTAP1-5, KRTAP9-2, KRTAP9-4, C16orf89, NAGPA-AS1, NAGPA, GPR179, MRPL45, IGLL1, SDF2L1,
FAM20A, THAP7-AS1, LRRC8D, CRYBB2, CLTC, ALG1, EEF2KMT, CORO7, UBN1, NMRAL1, DNAAF8, SMIM22, ZNF500, SEPTIN12, PLXDC1, TBCD, PSMD3, CSF3, GSDMA, LRRC3C, SPPL2C, RGL4, SLFN14, PEX12, SNORD7,
EIF1, GAST, KRT33A, KRT32, KRT35, KRT19, KRT15, KRT13, KRT36, KRT17, KRT42P, KRT16, HAP1, FKBP10, JUP, P3H4, ODAD4, NT5C3B, KLHL10, KLHL11, PIP4K2B, CWC25, SPMAP1, MIR4727, SNORA21,
CDIP1, C16orf96, PSMB3, PTX4, LINC00910, MIR4734, MIR4726, PCGF2, MLLT6, CISD3, MIR4761, FBXL20, PTRH2, NLE1, RAD51D, FNDC8, SLC35G3, UNC45B, CCDC57, SLFN12L, SCARF2, ROGDI, SNORD43, SNORD83A, SNORD83B,
SNORD139, SEC14L2, CCDC157, KIAA1656, RNF215, MTFP1, SEC14L5, ATF4, RPS19BP1, RFPL1S, RFPL1, FAM222B, LINC00671, AOC4P, RUNDC1, MYO18A, PIPOX, CRYBA1, CNTD1, VPS25, WNK4, COA3, AOC2, BECN1, RAMP2-AS1,
AOC3, RAMP2, PSME3, APOBEC3D, NHLRC4, PIGQ, JMJD8, STUB1, MIR662, TP53I13, GIT1, ABHD15, CORO6, DGCR11, SELENOM, INPP5J, GSC2, DECR2, MAPK8IP3, LOC100131347, LASP1NB, WDR90, RHOT2, TPSD1, ZNF213,
ZNF205-AS1, ZNF205, IL32, NR1D1, MED15, TNS4, KRTAP9-1, KRTAP4-12, KRTAP4-8, KRTAP1-3, CCR7, KRTAP4-7, EPOP, SOCS7, MIR3653, SNORD125, AP1B1, LZTR1, THAP7, GLIS2, PAM16, CORO7-PAM16, UQCR10, ASCC2, SF3A1,
KRTAP9-8, OSM, CASTOR1, TBC1D10A, LIF, ANKS3, NUDT16L1, GHDC, NKIRAS2, DNAJC7, CNP, ZNF385C, MTMR3, MAPT-AS1, GUSBP11, KRT14, KRT9, AP2B1, CCL16, CCL23, CCL15, CCL18, CCL3, ACLY, RPL23,
CDC45, UBALD1, MGRN1, RPTOR, DHRS11, MRM1, ZNHIT3, PIGW, RARA, CDC6, GGNBP2, ZNF830, LIG3, CCT6B, RFFL, RAD51L3-RFFL, TMEM132E-DT, ZMAT5, SLC35E4, SEC14L4, SDC4P, SEC14L3, SEC14L6, TCN2, PES1,
MIR3200, MORC2-AS1, MORC2, LYZL6, CCL5, HEATR9, PRR35, SEZ6, TFAP4, LOC100507501, PLCD3, NOL12, GGA1, SH3BP1, CDC42EP1, LGALS2, LGALS1, LOC400927, TOMM20, SNORA14B, MSLN, ANKRD13B, SMTN, DGCR5, RBFOX1,
CHTF18, PLA2G3, TOP2A, YDJC, TUG1, UBE2L3, TIGD7, ZNF263, ZNF75A, LINC00921, OR1F2P, ZNF200, OR1F1, THRA, RAPGEFL1, NIPSNAP1, DNAH17, MIR3928, KRT24, RNF185, NEFH, CARD10, APOBEC3G, APOBEC3F, MFNG,
RHBDD3, DRG1, PIK3IP1, CBX7, PATZ1, LIMK2, PITPNC1, CABP7, MIR423, MIR3184, NSRP1, SLC6A4, BLMH, HORMAD2, HCRT, KCNH4, RAB5C, HSPB9, KAT2A, DHX58, STAT5B, GAS2L2, MMP28, PGBDF, RASL10B,
TAF15, GOSR1, LINC00974, GRK3, MIAT, CCL14, CCL15-CCL14, SLFN5, CWF19L2, SPECC1L, TELO2, WIPF2, ENTHD1, GPR137B, MN1, MED24, CBX6, TMEM132E, DMC1, KDELR3, LOC100506472, TAB1, MIEF1, RPL3, DUSP18,
GAL3ST1, OSBP2, MGAT3, DISC1, TSNAX-DISC1, MIR659, MIR658, CCL4, LINC00235, MIR5587, ANKRD54, GALR3, RDM1, MIR3176, CAPN15, H1-0, GCAT, NUFIP2, IFT27, LL22NC01-81G9.3, IGLL3P, HSD17B1, NAGLU, CNTNAP1, PLEKHH3,
CCR10, TUBG2, PSMC3IP, COASY, MLX, TUBG1, CYTH4, EZH1, CSF2RB, CIMIP4, TST, NCF4, MPST, PDXP, RAC2, SSTR3, IL2RB, YWHAH-AS1, FOXRED2, YWHAH, LOC284865, LINC00896, NME4, PGAP6, LOC100134368,
KRTAP4-11, C16orf90, OR2C1, MTRNR2L4, IFT38, ZNF174, ZSCAN32, MEFV, MSL1, CASC3, THOC5, APOBEC3H, GAS2L1, RASL10A, EWSR1, EMID1, TBC1D29P, PI4KAP2, ZDHHC8, LOC388849, TRMT2A, RANBP1, MIR3618, ELL3, PIN4P1,
SERF2, MIR1282, SERINC4, HYPK, SERF2-C15ORF63, TMIGD1, CPD, SLFN11, TPST2, SEZ6L, EIF3D, MIR185, COMT, CAVIN1, IFT140, SLX4, LOC100130899, PPIL2, DDX17, EIF3L, NLRC3, ORC4, AP1B1P1, RFPL2, RFPL3S,
RFPL3, RTCB, NPTXR, DNAL4, FAM227A, CBY1, SUN2, TOMM22, JOSD1, GLYR1, HLA-J, FREM1, MAFF, TMEM184B, CSNK1E, CACNA1I, RAB36, C22orf23, POLR2F, MIR4523, MIR5010, RETREG3, MICALL1, MIR3199-1, MIR3199-2,
PITPNB, MIR4764, ADCY9, TTC28-AS1, GOLM2, DGCR2, MRPL28, NAA60, ZNF597, MAPT, LOC440434, SRCIN1, CCDC116, SH3GL1P2, MIR1306, PDIA3, CATSPER2P1, WDR76, MFAP1, XBP1, CCDC117, ZSCAN29, LCMT2, MAPDA, TUBGCP4,
KRTAP9-3, PPL, C22orf31, EPB42, STAT3, EFCAB5, SLC16A8, SLFN12, LASP1, KRT33B, BAIAP2L2, ZNRF3-AS1, COL24A1, TXNRD2, TMEM98, MIR548D2, MIR548AA2, CCNDBP1, TMEM62, CRYBB2P1, MIR4535, GRAP2, SLC5A4, LOC339666, LOC284933,
LOC90834, KSR1, MIR3909, TOM1, ISX, PIM3, IL17REL, RAB11FIP3, CABIN1, MIR4534, SOX10, PDGFB, C17orf78, DUSP14, TIMP3, ATP6V0A1, SRL, PVALB, RAB40C, KCTD17, ALG12, C1QTNF6, TMPRSS6, DEPDC5, STARD9,
HAUS2, LRRC57, CDAN1, SNAP23, TTBK2, ZNF106, CAPN3, HBM, HBA1, HBA2, HBQ1, ZBED4, PISD, ARHGAP23, MAP1A, MAPK1, DGCR8, CRLF3, BCAR3, HSCB, STAT5A, C22orf46P, SNU13, ADORA2A-AS1, MIR632,
C17orf75, PICK1, SLFN13, TUBGCP6, CCL2, CCL11, CCL8, SACK1F, UBR1, HMGXB4, FBXO7, CTSO, C22orf42, GTPBP1, ARGFXP2, RHOT1, LMF2, MIOX, NCAPH2, BRD1, ADM2, MOV10L1, POLR3K, SNRNP25, RASD2,
MCM5, HNF1B, DDX52, CHEK2, LHX1, APOL6, TEF, CACNG2, ZC3H7B, CHADL, YWHAEP7, TOB2, PHF5A, PCNX2, KRTAP1-1, ACVR2A, TP53BP1, CSDC2, PMM1, LRRC37BP1, POLR3H, FRMD5, XRCC6, ACO2, DESI1,
TGM7, PSMD11, CDK5R1, HDAC10, MAPK12, MIR548F5, ZNF207, SLC25A1, PANX2, CCL7, AA06, SPACA3, QTGAL, SFI1, KCNJ4, L3MBTL2, SEPTIN9, SRRM3, SYNRG, SYNGR1, MIR2909, RANGAP1, TAOK1, TRIOBP, TXN2,
ELFN2, LUC7L, PRR14L, IMP4, VMA22, TRAPPC12, MAPK11, HIRA, MYO1D, RNASEH1, ADI1, RNASEH1-DT, TGM5, TBC1D16, HCG9, ARVCF, MYO18B, PARVG, BPIFC, PEX26, TUBA8, MLC1, HMOX1, AATF, APOL5,
MB, DNASE1, SLC25A17, RPUSD1, SSH2, MIR4766, DNAJB7, ST13, XPNPEP3, PDIA2, ARHGDIG, HBZ, TANGO2, MIR4741, RBBP8, PLXNB2, ACTN2, RPS7, PNPLA3, CCDC134, PI4KA, MYT1L-AS1, LRGUK, PPIP5K1, RTL10,
GNB1L, METRNL, ZNRF3, RHBDL3, POLR1HASP, CCL13, CCL1, PRKCE, RTL6, SLC5A1, SH3GL1P1, MIR33A, LRRC37B, SUZ12, SEPTIN3, PXDN, MPG, BRCA1, VMP1, ANKRD62P1-PARP4P3, RBX1, HIGD1A, NPRL3, LINC01559, SMIM45,
KREMEN1, LARGE-AS1, DENND6B, SHISA8, SREBF2, COLEC11, SAMM50, CA10, CYP8B1, KRABD1, CKMT1B, TEFM, CLTCL1, ACKR2, LINC00207, LINC00229, CENPM, WBP2NL, RHBDF1, MIR648, FLJ41941, RGS11, TRAP1, KLHL40, CCDC13-AS1,
CCDC13, LINC00673, DPRXP4, ADAP2, MIR4733, MIR1281, ZNF662, CPT1B, CHKB-CPT1B, POMGNT2, ATAD5, CECR2, ATP6V1E1, EIF4ENIF1, SELENOO, TRABD, LINC00898, SKAP1, HSFY1P1, UTP6, COPRS, CRELD2, MIR3198-1, BCAS3, CECR3,
FAM234A, AXIN1, EMP1, ACP1, RNF135, RBFOX2, CRHR1, MEI1, SNRK-AS1, TMEM18, LINC01115, SNRK, ABHD5, APOL2, KRTAP2-4, MICAL3, CCT8L2, HDHD5-AS1, TCAIM, ZNF445, TMEM121B, ZNF35, ZNF660, ZNF197, KIAA1143,
ZNF501, ZNF502, ZKSCAN7, COL23A1, BID, TNFRSF13C, PRKCA, PHETA2, SMDT1, NAGA, OGFRP1, TCF20, CYP2D6, CYP2D7, EXOSC7, CDCP1, CLEC3B, HHATL, ALKAL2, MCHR1, PKDREJ, GTSE1-DT, CDPF1, TRMU, GTSE1,
ADSL, SBF1, KANSL1, TMEM191B, PI4KAP1, PARVB, GASK1A, TTC38, KRTAP2-3, TMEM158, LZTFL1, APOL1, PRODH, TBC1D3H, LINC00222, RIMBP3, UPK3A, MIR138-1, MIR564, TMEM42, TGM4, IL17RA, KIF15, RGS7, MIR4762,
NDUFA6, WNT7B, MIR193A, MIR4725, MIR365B, LIMD1, LIMD1-AS1, SH3YL1, PPARA, CECR7, MRTFA, PNPLA5, LARS2-AS1, SLC6A20, SUZ12P1, NUP50-DT, KIAA0930, MIR1249, SHISAL1, SFTPA1, PRR34-AS1, PRR34, LINC00899, LOC730668, TPO,
RIBC2, SMC1B, TADA2A, TOPAZ1, HDHD5, SACM1L, BCL2L13, NF2, CREBBP, NDUFA6-DT, ZDHHC3, MIR3201, PPP6R2, MIRLET7A3, MIRLET7B, MIR4763, KRTAP2-2, GAB4, MIR4724, LOC100506314, RYR2, CABYR, APOL3, MIR3619, RNU12,
ATP5MGL, CYB5R3

Gene list: JHOM2B
A immortal human ovary-derived fibroblast cell line cell that has the characteristics: Human ovary mucinous tubular adenocarcinoma cell line. Cell growth is slow. (Cell Line Ontology, CLO_0051444)
